Organism: Homo sapiens
Source: Enrichr library DisGeNET
Set type: genes associated with a disease
Resource: https://www.disgenet.org

Genes (15):
APOD USP6 CTAG1A CTAG1B OMD CD34 ADA PDGFRB CDK4 PDGFB TP53 COL1A1 VCAN PTK2B MMP11

Gene list: Dermatofibrosarcoma
